# SUPT16H (SPT16 homolog, facilitates chromatin remodeling subunit)

Organism: Homo sapiens
Source: TFLink, small- and large-scale evidence

Targets (171):
GADD45A, PIPOX, CHMP2A, PCIF1, KRTAP2-4, TAF10, SACK1E, GNAI2, EIF4A1, ENKUR, DDX5, VOPP1, FADS2, RAB26, FBN1, COG8, FGF5, KEAP1, HNRNPA1, TRAF7, ACTB, TRABD2A, RHOA, RPL10, FADS1,
CTHRC1, RRAS, SLC9A1, ATN1, SMARCD3, CIRBP, RSRP1, RFX1, PRR3, H3C1, NAB2, PTOV1, PDGFRA, L3HYPDH, ANG, HNRNPUL1, RND3, COL1A1, NNMT, TUSC2, RPS15A, KMT2E, MARCHF4, POLDIP3, SP3,
HCFC1R1, THNSL1, VGLL4, R3HCC1, MSH4, GPAA1, AGBL5, TAGLN, ANXA2, SERPINH1, TMSB4X, GNL1, CCDC85B, TOMM20, SMURF2, LGALS1, NTM, KLF6, MYLIP, LAMC1, RTN4, HLA-DMA, MT2A, RNF167, VEZF1,
LRSAM1, NFE2L2, UGCG, RPL31, HMGA2, ZYX, GAS6, CEP95, EEF1A1, PLOD2, CCDC9B, TRIM41, STN1, VASP, ZNF384, NEK8, CTPS1, H2BC5, RCC1, H2AC20, EEF2, H2BC3, PHF12, BZW1, MYL6,
NFYA, SSR3, KPNA4, MRPL40, CEP170, SLC3A2, ARID1A, PAIP2, CCND1, TPM1, BRD2, COL1A2, ERCC5, EIF4A2, JKAMP, KRTAP2-3, TM7SF2, MYH9, BBC3, SEPTIN2, NEMP1, UBC, PDLIM7, PHC2, RPL13,
HIRA, FN1, IMPDH2, OARD1, XYLT1, NRP1, THBS1, CD68, RPL8, ACTG1, HSPA8, ACTR3, PDAP1, PANK2, BCL9L, TLCD1, IFI35, IL11, CYTH2, TEAD3, CLASRP, TPM2, IFI16, CLASP2, RNASE4,
H3-3A, HDLBP, H4C1, PDGFC, VPS37B, WDR74, DAZAP2, ZNF581, SLC38A2, THOC6, GAPDH, H2AC6, ABCA7, RPL13A, GSK3B, GCN1, STC2, FOXK2, SPTBN5, FLNA, PHLDA1
